Transcription factor: ZNF277 (zinc finger protein 277)
Species: Homo sapiens
Database: ChEA3 tissue library, liver
Content: genes co-expressed with the factor in samples of this tissue

Co-expressed genes (300):
METTL15, STX17, ZNF644, ZNF566, SYDE2, CDC40, CCDC90B, TLCD4-RWDD3, ZNF790, ZNF766, ZNF197, HAUS2, DIAPH2, ZNF383, EVI5, ORC3, PIAS2, SUGT1, PPP1R2P6, LRRN3, ZNF569, TTBK2, ZNF264, MCPH1, MTERF1,
NSUN6, ZNF586, ZNF19, SNX16, MAPDA, SLX4IP, ZNF829, LRRC7, RP11-153M7.3, CRPPA, ZNF674, TTC21B, WDR70, ZNF254, ARHGEF38, CTD-2026D20.3, DPY19L4, TMEM116, LCORL, GTPBP10, THAP5, GYG2P1, ZNF717, PIK3C3, BRWD1,
RP11-746M1.8, RBMXL1, DNAJB13, STXBP4, MAK, XPNPEP3, FAM221A, ZCCHC7, INO80D, PGGT1B, NARS2, TMEM161B, OR2A9P, PUS7L, OR2A7, IFT70A, FOXN3, CREB1, TAOK1, WDR89, ZSCAN5A, SAMD13, RP11-75A9.3, NAALADL2, RP11-849H4.2,
FAM184A, RPL5P21, HYCC2, PCF11, ZNF891, RP11-1023L17.1, FBXW7, ST13, RP11-551L14.4, AC010646.3, KIF27, PNPLA8, ERI2, DHX29, ZNF780A, GAN, KIAA2012, ZNF480, KRIT1, LRRC8B, SPDYE1, ZNF490, TRPV5, CUL5, LRIF1,
LRP2BP, PEX1, VTI1A, OSGEPL1, EIF4BP4, LDHAL6DP, TTC6, POT1, WDR93, EPB41L4A, ZNF345, SYNJ2BP, DTWD1, UBE2V1P11, DNM1P51, ZNF573, SMIM8, ZNF808, NKAPD1, SLC71A3P, RP11-507M3.1, DNAJC27, CEP57L1, ZNF680, WRN,
ARK2N, GTF2IP7, ERCC4, RP11-9J18.1, ZNF805, TANGO6, HMBOX1, POLK, MTO1, RP11-63K6.4, JTBP1, PRPF18, POLR1HASP, MTND3P21, CCDC200, GCNT2, OR4F8P, C3orf85, KIN, ZNF562, ZNF546, PHC3, MAP2K4P1, SUZ12P1, ZNF543,
EFCAB11, FCF1P7, SPDYE3, ATCAY, MNAT1, BRAFP1, CCL1, KDM7A, MORC3, METTL6, ZBTB44, RP5-1052I5.2, CRYBA1, CHMP1B2P, ERVFRD-1, RP1-283E3.4, RSBN1, CIBAR1, TMEM209, FOXP2, SMIM26, MCM9, RMP64, LRRC40, ST13P6,
BBS9, DYNAP, LYRM7, BTNL2, RP11-700P18.2, DPY19L2P4, LCOR, TPT1P6, CEPT1, GNAQ, RBBP5, NLK, RP4-706A16.3, LRRC37A16P, MAGI3, RP11-351O1.3, ELOCP19, DNTTIP2, MTND1P22, H1-12P, GS1-114I9.3, PTEN, GUSBP2, BCAS2P1, GGTLC1,
MRPS31, ZNF280D, SPDYE2B, RP11-368J21.3, C21orf91, MRPL46, NT5C1B, DNAI4, RP11-507K12.1, GTF2IP5, AP5M1, ZNF417, ZNF519, WDR48, DNASE2B, ZNF736, MGAT4C, LRRC9, ANGPT2, SLC38A6, RP11-146F11.2, CNOT4, RP11-455G16.1, SDCCAG8, LCLAT1,
IFT38, CWC15, ATOSA, ZNF619, ZNF101P2, AC006026.1, CASP8AP2, UBE2Q2P1, OAZ3, UHRF2P1, ZNF141, PATJ, ZSCAN30, DENND6A, NBEA, ZNF17, AC079325.5, RP11-419N10.5, SMAD1, DNAH14, RP11-585F1.8, U51561.1, HNRNPA1P15, GUSBP1, AASDHPPT,
MKLN1, RAD17, ZNF527, LINC01347, PRIM2, ST13P13, AC012513.4, CTDSPL2, RC3H1, CCDC125, ALG10, ADGRB3, GPALPP1, RAB30, NUDT7, FAM204A, C12orf60, KATNAL2, DCLRE1CP1, RP11-680E19.1, FTCDNL1, RP11-51L5.2, TMEM212, USP16, RCL1,
PPIP5K2, TMF1, DNAL1, APOL4, ZBTB25, SLC25A24P1, TMSB4XP1, CFAP20DC, DBIP2, MAGI2, C2orf92, SETMAR, ZNF652, AC006195.2, ZNF596, CYP1D1P, CLASP2, DCAF10, RP11-458F8.1, RPL3P13, MIGA1, RP1, ARMH4, FBXL13, C3orf38
